Organism: Gallus gallus
Source: miEAA, miRBase Seed family mature

microRNAs (1):
gga-miR-6543-3p

microRNA set: CCUCCUU
